Organism: Sus scrofa
Source: Gene Ontology annotations
Aspect: cellular component
Evidence codes: IEA electronic annotation

Genes annotated directly (1):
- CDKN1A (cyclin dependent kinase inhibitor 1A): part of, IEA

GO term: PCNA-p21 complex
A protein complex that contains the cyclin-dependent protein kinase inhibitor p21WAF1/CIP1 bound to PCNA; formation of the complex inhibits DNA replication.
Identifier: GO:0070557
Parent terms: is a nuclear protein-containing complex
